GOMF_SHORT_CHAIN_FATTY_ACYL_COA_HYDROLASE_ACTIVITY
Mus musculus, MSigDB 2026.2.Mm, GO molecular function

short-chain fatty acyl-CoA hydrolase activity

Exact source: GO:0141126

Members (7):
Acot11 Acot8 Acot9 Acot13 Hibch Acot12 Acaa2
